Syndecan-1-mediated signaling events
Homo sapiens, Harmonizome dataset PID Pathways

Link: http://public.ndexbio.org/#/network/f957cc16-6195-11e5-8ac5-06603eb7f303
Set type: pathway
Association: protein-pathway associations from curated pathways
Measurement: association by literature curation

Genes (46):
- BSG (basigin (Ok blood group))
- CASK (calcium/calmodulin dependent serine protein kinase)
- CCL5 (C-C motif chemokine ligand 5)
- COL10A1 (collagen type X alpha 1 chain)
- COL11A1 (collagen type XI alpha 1 chain)
- COL11A2 (collagen type XI alpha 2 chain)
- COL12A1 (collagen type XII alpha 1 chain)
- COL13A1 (collagen type XIII alpha 1 chain)
- COL14A1 (collagen type XIV alpha 1 chain)
- COL15A1 (collagen type XV alpha 1 chain)
- COL16A1 (collagen type XVI alpha 1 chain)
- COL17A1 (collagen type XVII alpha 1 chain)
- COL1A1 (collagen type I alpha 1 chain)
- COL1A2 (collagen type I alpha 2 chain)
- COL2A1 (collagen type II alpha 1 chain)
- COL3A1 (collagen type III alpha 1 chain)
- COL4A1 (collagen type IV alpha 1 chain)
- COL4A3 (collagen type IV alpha 3 chain)
- COL4A4 (collagen type IV alpha 4 chain)
- COL4A5 (collagen type IV alpha 5 chain)
- COL4A6 (collagen type IV alpha 6 chain)
- COL5A1 (collagen type V alpha 1 chain)
- COL5A2 (collagen type V alpha 2 chain)
- COL6A1 (collagen type VI alpha 1 chain)
- COL6A2 (collagen type VI alpha 2 chain)
- COL6A3 (collagen type VI alpha 3 chain)
- COL7A1 (collagen type VII alpha 1 chain)
- COL8A1 (collagen type VIII alpha 1 chain)
- COL8A2 (collagen type VIII alpha 2 chain)
- COL9A1 (collagen type IX alpha 1 chain)
- COL9A2 (collagen type IX alpha 2 chain)
- COL9A3 (collagen type IX alpha 3 chain)
- HGF (hepatocyte growth factor)
- HPSE (heparanase)
- LAMA5 (laminin subunit alpha 5)
- MAPK1 (mitogen-activated protein kinase 1)
- MAPK3 (mitogen-activated protein kinase 3)
- MET (MET proto-oncogene, receptor tyrosine kinase)
- MMP1 (matrix metallopeptidase 1)
- MMP7 (matrix metallopeptidase 7)
- MMP9 (matrix metallopeptidase 9)
- PPIB (peptidylprolyl isomerase B)
- PRKACA (protein kinase cAMP-activated catalytic subunit alpha)
- SDC1 (syndecan 1)
- SDCBP (syndecan binding protein)
- TGFB1 (transforming growth factor beta 1)
